positive regulation of signal transduction by p53 class mediator
Canis lupus familiaris, Gene Ontology annotations

Any process that activates or increases the frequency, rate or extent of signal transduction by p53 class mediator.

Identifier: GO:1901798
Synonyms: up regulation of signal transduction by p53 class mediator; up-regulation of signal transduction by p53 class mediator; upregulation of signal transduction by p53 class mediator
Parent terms: is a regulation of signal transduction by p53 class mediator; is a positive regulation of intracellular signal transduction
Regulates: positively regulates signal transduction by p53 class mediator
Child terms with annotated genes: positive regulation of DNA damage response, signal transduction by p53 class mediator (10); positive regulation of intrinsic apoptotic signaling pathway by p53 class mediator (2)
Aspect: biological process
Evidence codes: IEA electronic annotation

Genes annotated directly: involved in, IEA (4):
- CDK5RAP3 (CDK5 regulatory subunit associated protein 3)
- CHD5 (chromodomain helicase DNA binding protein 5)
- DVL2 (dishevelled segment polarity protein 2)
- RPL23 (ribosomal protein L23)

Further genes annotated to more specific terms (12):
- EEF1E1 (eukaryotic translation elongation factor 1 epsilon 1)
- PMAIP1 (phorbol-12-myristate-13-acetate-induced protein 1)
- ZNHIT1 (zinc finger HIT-type containing 1)
- MSX1 (msh homeobox 1)
- SPRED1 (sprouty related EVH1 domain containing 1)
- PLA2R1 (phospholipase A2 receptor 1)
- SPRED2 (sprouty related EVH1 domain containing 2)
- ANKRD1 (ankyrin repeat domain 1)
- ATM (ATM serine/threonine kinase)
- TP53BP1 (tumor protein p53 binding protein 1)
- DDX5 (DEAD-box helicase 5)
- ATR (ATR serine/threonine kinase)
